# KIAA0528

Organism: Homo sapiens
Source: Enrichr library BioPlex 2017
Set type: proteins that physically interact with the named protein or belong to its complex
Resource: http://bioplex.hms.harvard.edu/

Genes (11):
- CCDC102B (coiled-coil domain containing 102B)
- CDK2 (cyclin dependent kinase 2)
- CDK5 (cyclin dependent kinase 5)
- DLK1 (delta like non-canonical Notch ligand 1)
- FIBP (FGF1 intracellular binding protein)
- LGALS9 (galectin 9)
- LYPD3 (LY6/PLAUR domain containing 3)
- LZTS2 (leucine zipper tumor suppressor 2)
- NAGK (N-acetylglucosamine kinase)
- PTGER3 (prostaglandin E receptor 3)
- WDFY2 (WD repeat and FYVE domain containing 2)
